GO term: glucokinase activity
Species: Candida albicans SC5314
Database: Gene Ontology annotations
Description: Catalysis of the reaction: ATP + D-glucose = ADP + D-glucose-6-phosphate.
Identifier: GO:0004340
Parent terms: is a hexokinase activity
Aspect: molecular function
Evidence codes: IBA biological aspect of ancestor; IEA electronic annotation

Genes annotated directly (4):
- GLK4 (Glk4p): enables, IBA
- GLK1 (glucokinase): enables, IBA
- HXK2 (hexokinase 2): enables, IEA; IBA
- HXK1 (hexokinase 1): enables, IBA
